# interleukin-7 receptor binding

Organism: Rattus norvegicus
Source: Gene Ontology annotations
Aspect: molecular function
Evidence codes: IBA biological aspect of ancestor; IEA electronic annotation; ISO sequence orthology

Binding to an interleukin-7 receptor.

Genes annotated directly (2):
- Il7 (interleukin 7): enables, IEA
- Tslp (thymic stromal lymphopoietin): enables, IBA; ISO

Identifier: GO:0005139
Parent terms: is a cytokine receptor binding; is a growth factor receptor binding
